Organism: Mus musculus
Source: Alliance of Genome Resources disease annotations
Evidence codes: IEA electronic annotation; TAS traceable author statement

Associated genes (1):
- Pcdh15 (protocadherin 15): implicated, TAS (Pcdh15<roda>) PMID:24044941 | implicated via orthology, IEA based on PCDH15 (Hsa)

Disease: autosomal recessive nonsyndromic deafness 23
An autosomal recessive nonsyndromic deafness that is characterized by prelingual onset with severe to profound, stable hearing loss and has material basis in mutation in the PCDH15 gene on chromosome 10q21.
Identifier: DOID:0110481
Synonyms: autosomal recessive deafness 23; AUTOSOMAL RECESSIVE NONSYNDROMIC HEARING LOSS 23; DFNB23
Parent terms: is a autosomal recessive nonsyndromic deafness
